cortisol metabolic process
Xenopus tropicalis, Gene Ontology annotations

The chemical reactions and pathways involving cortisol, the steroid hormone 11-beta-17,21-trihydroxypregn-4-ene-3,20-dione. Cortisol is synthesized from cholesterol in the adrenal gland and controls carbohydrate, fat and protein metabolism and has anti-inflammatory properties.

Identifier: GO:0034650
Synonyms: cortisol metabolism
Parent terms: is a glucocorticoid metabolic process; is a primary alcohol metabolic process; is a ketone metabolic process; is a olefinic compound metabolic process; is a tertiary alcohol metabolic process
Aspect: biological process
Evidence codes: IBA biological aspect of ancestor

Genes annotated directly: involved in, IBA (9):
- cyp11a1 (cytochrome P450 family 11 subfamily A member 1)
- cyp24a1 (cytochrome P450 family 24 subfamily A member 1)
- cyp27a1 (cytochrome P450 family 27 subfamily A member 1 gene 1)
- cyp27a1.3 (cytochrome P450 family 27 subfamily A member 1 gene 3)
- cyp27c1 (cytochrome P450 family 27 subfamily C member 1)
- il17d (interleukin 17D)
- LOC100496967 (1,25-dihydroxyvitamin D(3) 24-hydroxylase, mitochondrial)
- LOC101731070
- LOC116407844
